Organism: Caenorhabditis elegans
Source: Alliance of Genome Resources curated wild-type expression

Genes expressed here (18):
- cam-1 (Tyrosine-protein kinase receptor cam-1): (Nematoda Life Stage, in situ reporter) PMID:10476968
- cdh-3 (Cadherin-3): (Nematoda Life Stage, in situ reporter) PMID:9012534
- ceh-16 (Homeobox protein engrailed-like ceh-16): (Nematoda Life Stage, in situ reporter) PMID:15659483
- ceh-20 (Homeobox protein ceh-20): (Nematoda Life Stage, in situ reporter) PMID:15750187
- cki-1 (Cyclin-dependent kinase inhibitor 1): (Nematoda Life Stage, in situ reporter) PMID:9716524
- cye-1 (G1/S-specific cyclin-E): (Nematoda Life Stage, immunohistochemistry) PMID:12606285
- daf-3 (Smad protein daf-3): (Nematoda Life Stage, in situ reporter) PMID:9334330
- dpy-19 (C-mannosyltransferase dpy-19): (Nematoda Life Stage, in situ reporter) PMID:11023868
- egl-18 (Putative transcription factor egl-18): (Nematoda Life Stage, in situ reporter) PMID:23633508
- hbl-1 (C2H2-type domain-containing protein;Hunchback-like protein): (Nematoda Life Stage, in situ reporter) PMID:9917360
- lin-14 (Protein lin-14): (Nematoda Life Stage, immunohistochemistry) PMID:1916265; (Nematoda Life Stage, immunohistochemistry) PMID:2922060
- lin-22 (Helix-loop-helix protein lin-22): (L2 larva Ce, RNA in situ) PMID:29108019
- nhr-168 (Nuclear Hormone Receptor family): (Nematoda Life Stage, in situ reporter) PMID:11997343
- nhr-25 (Nuclear hormone receptor family member nhr-25): (Nematoda Life Stage, in situ reporter) PMID:10772806
- peb-1 (FLYWCH-type zinc finger-containing protein peb-1): (Nematoda Life Stage, immunohistochemistry) PMID:15581870
- plx-1 (Sema domain-containing protein): (Nematoda Life Stage, in situ reporter) PMID:11959816
- rnt-1 (Runt-related transcription factor rnt-1): (Nematoda Life Stage, in situ reporter) PMID:16236764
- scc-1 (Sister chromatid cohesion protein 1): (Nematoda Life Stage, immunohistochemistry) PMID:12808038

Structure: V1R
Seam hypodermal cell, postembryonic blast cell
Identifier: WBbt:0004904
Parent terms: is a seam cell; is a V cell
